Set: efavirenz
Species: Homo sapiens
Database: Harmonizome dataset GeneRIF Biological Term Annotations
Set type: biological term
Association: gene-biological term associations from literature-supported statements describing functions of genes
Measurement: association by literature curation

Genes (12):
CYP2B6 UGT2B7 PPARG CYP2C19 CYP2A6 NR1I3 IL10 CYP3A4 ABCB1 CEBPA SREBF1 BCL2L11
